microRNA set: PKD1
Species: Homo sapiens
Database: miEAA, NPInter mature

microRNAs (33):
hsa-miR-330-3p hsa-miR-554 hsa-miR-324-3p hsa-miR-520c-3p hsa-miR-20b-3p hsa-miR-107 hsa-miR-615-3p hsa-miR-17-3p hsa-miR-520d-3p hsa-miR-214-3p hsa-miR-520a-3p hsa-miR-103a-2-5p hsa-miR-302d-3p hsa-miR-520b-3p hsa-miR-526b-3p hsa-miR-302c-3p hsa-miR-20a-3p hsa-miR-372-3p hsa-miR-326 hsa-miR-106a-3p hsa-miR-4292 hsa-miR-512-3p hsa-miR-93-3p hsa-miR-519d-3p hsa-miR-373-3p
hsa-miR-302a-3p hsa-miR-588 hsa-miR-106b-3p hsa-miR-520e-3p hsa-miR-302e hsa-miR-767-3p hsa-miR-302b-3p hsa-miR-1324
